# Hypertriglyceridemia

Organism: Homo sapiens
Source: Enrichr library DisGeNET
Set type: genes associated with a disease
Resource: https://www.disgenet.org

Genes (156):
ABCA1 ACACA ACE ADAM11 ADD1 ADIPOQ ADRB2 ADRB3 ALB AMT ANGPTL4 APOA1 APOA2 APOA4 APOA5 APOB APOC1 APOC2 APOC3 APOC4 APOE ASPG ASRGL1 ATP6V0A2 BCHE
BUD13 C3 CAT CAV1 CCL22 CD36 CD44 CD59 CES1 CETP CFTR CLCA2 CLCA4 CNBP CREB3 CREB3L3 CRP CST3 CYP7A1 DHCR7 DLK1 DOCK7 EAF2 FABP2 FGF19
FOXC2 FOXO1 FOXO6 GAL GALNT2 GATC GCK GCKR GK GOT2 GPD1 GPI GPIHBP1 GPR162 GPX1 GSTM1 GSTT1 HDL3 HLP HNF1A HNF4A ICAM1 IFNA2 IGFBP3 IKBKB
IL10 IL16 IL2 IL31RA IL6 INS INSIG1 INTS8 IRS1 ITGB2 JPH3 LDLR LEP LIPC LMF1 LMNA LPA LPAL2 LPIN1 LPL LTA LTF MAP2K1 MIR3201 MIR335
MIR370 MIR758 MLXIPL MTTP MYBPH NF1 NLRP3 NOS3 NPY NR0B1 NR0B2 NR1H3 NR1H4 NUS1 OSM PCK2 PCSK9 PHEX PLA2G7 PLTP PON1 PPARA PPARG PRSS1 PRSS3P1
PRSS3P2 RBP4 SCD SERPINE1 SLC10A2 SLC22A5 SLC25A40 SLC35D4 SMPD1 SOCS3 SPINK1 SREBF1 STAT3 TAS1R2 TBL1X TBL1Y TBPL1 TBPL2 TLR2 TM6SF2 TNF TNFSF14 TSC22D4 TXNIP TYRP1
USF1 VCAM1 VLDLR VWF XPR1 ZPR1
